19061838-TableS9b
Homo sapiens, Harmonizome dataset GeneSigDB Published Gene Signatures

Study: PMID:19061838
Link: http://genesigdb.org/genesigdb/signaturedetail.jsp?signatureId=19061838-TableS9b
Set type: PubMedID
Association: gene-PubMedID associations by PubMedID of publication reporting gene signature
Measurement: association by data aggregation

Genes (10):
BCL6, MICU1, ENG, CX3CR1, SERPING1, C1QTNF3, ITIH4, LCK, BLNK, CYP1A1
